Organism: Homo sapiens
Source: Enrichr library Rummagene signatures
Set type: gene sets mined from supplementary tables of open-access papers
Resource: https://rummagene.com/

Labelled down (13):
APOM, BPIFB1, CD59, CD7, CD96, EPHA4, F10, HRG, IL6R, PLXNC1, SLC38A1, SLC40A1, TMC8

Gene set: PMC7897682-Table 4.xlsx-S4G - CD4 T Cell Down-Unnamed 2
Study: PMC7897682
